Organism: Macaca mulatta
Source: Gene Ontology annotations
Aspect: biological process
Evidence codes: IEA electronic annotation

Genes annotated directly (1):
- NKX2-6 (NK2 homeobox 6): involved in, IEA

GO term: atrial cardiac muscle cell development
The process whose specific outcome is the progression of an atrial cardiac muscle cell over time, from its formation to the mature state. Cardiac muscle cells are striated muscle cells that are responsible for heart contraction. The atrium is the part of the heart that receives blood into the organ.
Identifier: GO:0055014
Synonyms: atrial cardiomyocyte development; atrial heart muscle development
Parent terms: is a cardiac muscle cell development; part of atrial cardiac muscle cell differentiation
